Organism: Homo sapiens
Source: miEAA, NPInter precursor

microRNAs (1):
hsa-mir-320a

microRNA set: PPP1R7
